Organism: Caenorhabditis elegans
Source: Gene Ontology annotations
Aspect: biological process
Evidence codes: IBA biological aspect of ancestor

Genes annotated directly: involved in, IBA (7):
- cln-3.1 (Battenin)
- cln-3.2 (Battenin)
- klp-6 (Kinesin-like protein)
- nud-2 (Protein nud-2)
- ril-2 (RNAi-Induced Longevity)
- trak-1 (HAP1 N-terminal domain-containing protein)
- unc-116 (Kinesin heavy chain)

Further genes annotated to more specific terms (6):
apd-3, cdk-5, cdka-1, dhc-1, syd-2, unc-104

GO term: vesicle transport along microtubule
The directed movement of a vesicle along a microtubule, mediated by motor proteins. This process begins with the attachment of a vesicle to a microtubule, and ends when the vesicle reaches its final destination.
Identifier: GO:0047496
Synonyms: microtubule-based vesicle localization
Parent terms: is a organelle transport along microtubule; is a vesicle cytoskeletal trafficking
Child terms with annotated genes: synaptic vesicle transport along microtubule (5); anterograde neuronal dense core vesicle transport (3); retrograde neuronal dense core vesicle transport (1)
